microRNA set: GO0050995 negative regulation of lipid catabolic process
Species: Homo sapiens
Database: miEAA, miRWalk GO mature

microRNAs (17):
hsa-miR-124-3p, hsa-miR-128-3p, hsa-miR-130b-3p, hsa-miR-148b-3p, hsa-miR-16-5p, hsa-miR-19a-3p, hsa-miR-19b-3p, hsa-miR-203a-3p, hsa-miR-204-5p, hsa-miR-21-5p, hsa-miR-26b-5p, hsa-miR-29b-3p, hsa-miR-30a-5p, hsa-miR-30e-5p, hsa-miR-335-5p, hsa-miR-652-3p, hsa-miR-93-5p
